2-hydroxyglutaric aciduria
Mus musculus, Rat Genome Database disease ontology annotations

An amino acid metabolic disorder that is an autosomal recessive neurometabolic disorder characterized by the significant elevation of urinary levels of hydroxyglutaric acid causing progressive brain damage.

Identifier: DOID:0050573
Synonyms: 2-Hga; 2-hydroxyglutaricaciduria
Parent terms: is a Metabolic Brain Diseases, Inborn; is a amino acid metabolic disorder
Child terms with annotated genes: L-2-hydroxyglutaric aciduria (1); D-2-hydroxyglutaric aciduria (2); combined D-2- and L-2-hydroxyglutaric aciduria (1)
Evidence codes: IMP mutant phenotype; ISO sequence orthology

Genes annotated directly (4):
- Idh2 (isocitrate dehydrogenase 2 (NADP+), mitochondrial): ISO from CTD PMID:27469509
- Slc25a1 (solute carrier family 25 (mitochondrial carrier, citrate transporter), member 1): ISO from CTD; ISO PMID:23561848; ISO from ClinVar PMID:25741868
- D2hgdh (D-2-hydroxyglutarate dehydrogenase): ISO from CTD
- L2hgdh (L-2-hydroxyglutarate dehydrogenase): IMP PMID:25763823; ISO from CTD PMID:15385440; ISO from ClinVar PMID:17576681; 1 more
